Phenotype: actomyosin contractile ring contraction uncoupled from septum assembly
Species: Schizosaccharomyces pombe
Database: PomBase single-locus phenotype annotations
Description: A cell phenotype observed in the vegetative growth phase of the life cycle in which actomyosin contractile ring contraction is not spatially and temporally coupled to division septum assembly as in wild type. The edges of the growing septum and the plasma membrane do not remain in contact, and septum assembly may be slower than ring contraction.
Identifier: FYPO:0003202
Synonyms: actomyosin contractile ring contraction uncoupled from septum assembly during vegetative growth; cytokinetic contractile ring contraction uncoupled from septum assembly
Parent terms: is a abnormal septum assembly; is a abnormal actomyosin contractile ring contraction

Genes whose perturbation gives this phenotype (2):
- amo1 (nuclear rim protein Amo1): amo1delta (deletion, microscopy) PMID:15797925
- bgs4 (cell wall and secondary septum 1,6 branched 1,3-beta-glucan synthase catalytic subunit Bgs4): bgs4+ (wild_type, Knockdown, microscopy) PMID:24165938; cwg1-2 (unknown, Not assayed or wild type, microscopy) PMID:24165938; cwg1-1 (unknown, Not assayed or wild type, microscopy) PMID:24165938
